Gene list: GOBP_VASCULAR_ASSOCIATED_SMOOTH_MUSCLE_CELL_DEVELOPMENT
Species: Homo sapiens
Database: MSigDB 2026.2.Hs, GO biological process
Description: vascular associated smooth muscle cell development
Exact source: GO:0097084

Members (9):
ADM, EDNRA, EFEMP2, ENG, HES1, HEY2, NOTCH1, RAMP2, VEGFA
